Organism: Danio rerio
Source: FishEnrichr library GO Biological Process GeneRIF Predicted zscore
Set type: genes predicted for the term from their co-expression with genes already linked to it

Genes (123):
- id1 (inhibitor of DNA binding 1, HLH protein)
- smad5 (SMAD family member 5)
- wee1 (WEE1 G2 checkpoint kinase)
- slc43a1a (solute carrier family 43 member 1a)
- fbl (fibrillarin rRNA 2'-O-methyltransferase)
- prpf8 (pre-mRNA processing factor 8)
- rac1a (Rac family small GTPase 1a)
- utp25 (UTP25 small subunit processor component)
- cdt1 (chromatin licensing and DNA replication factor 1)
- ezh2 (enhancer of zeste 2 polycomb repressive complex 2 subunit)
- ddx39ab (DExD-box helicase 39Ab)
- bmb (brambleberry)
- plrg1 (pleiotropic regulator 1)
- rbpja (recombination signal binding protein for immunoglobulin kappa J region a)
- uhrf1 (ubiquitin-like with PHD and ring finger domains 1)
- lnx2b (ligand of numb-protein X 2b)
- cdh1 (cadherin 1, type 1, E-cadherin (epithelial))
- ruvbl1 (RuvB-like AAA ATPase 1)
- irag2 (inositol 1,4,5-triphosphate receptor associated 2)
- ncapd2 (non-SMC condensin I complex, subunit D2)
- snai1a (snail family zinc finger 1a)
- llgl1 (LLGL scribble cell polarity complex component 1)
- hcfc1a (host cell factor C1a)
- ajuba (ajuba LIM protein)
- esco2 (establishment of sister chromatid cohesion N-acetyltransferase 2)
- tnpo2a (transportin 2a)
- pip5k1aa (phosphatidylinositol-4-phosphate 5-kinase, type I, alpha, a)
- smyd5 (SMYD family member 5)
- cenpw (centromere protein W)
- snu13b (SNU13 homolog, small nuclear ribonucleoprotein b (U4/U6.U5))
- smarca4a (SWI/SNF related BAF chromatin remodeling complex subunit ATPase 4a)
- sox11b (SRY-box transcription factor 11b)
- aurkb (aurora kinase B)
- cdk1 (cyclin dependent kinase 1)
- tmprss4a (transmembrane serine protease 4a)
- cnp (2',3'-cyclic nucleotide 3' phosphodiesterase)
- dkc1 (dyskerin pseudouridine synthase 1)
- foxh1 (forkhead box H1)
- ryk (receptor like tyrosine kinase)
- mapk14a (mitogen-activated protein kinase 14a)
- mkks (MKKS centrosomal shuttling protein)
- sall4 (spalt-like transcription factor 4)
- med24 (mediator complex subunit 24)
- dtl (denticleless E3 ubiquitin protein ligase adapter)
- aurka (aurora kinase A)
- pak4 (p21 protein (Cdc42/Rac)-activated kinase 4)
- metap2b (methionyl aminopeptidase 2b)
- plk1 (polo-like kinase 1 (Drosophila))
- ca15b (carbonic anhydrase 15b)
- elavl1a (ELAV like RNA binding protein 1a)
- kif11 (kinesin family member 11)
- pou5f3 (POU domain, class 5, transcription factor 3)
- rad21a (RAD21 cohesin complex component a)
- brca2 (BRCA2 DNA repair associated)
- ddx27 (DEAD-box helicase 27)
- nusap1 (nucleolar and spindle associated protein 1)
- ror2 (receptor tyrosine kinase-like orphan receptor 2)
- hdac1 (histone deacetylase 1)
- nucleolin (nucleolin multifunctional protein)
- asz1 (ankyrin repeat, SAM and basic leucine zipper domain containing 1)
- smo (smoothened, frizzled class receptor)
- ctnna1 (catenin alpha 1)
- ruvbl2 (RuvB-like AAA ATPase 2)
- rarab (retinoic acid receptor, alpha b)
- sae1 (SUMO1 activating enzyme subunit 1)
- cdk2 (cyclin dependent kinase 2)
- hmmr (hyaluronan mediated motility receptor)
- gspt1l (G1 to S phase transition 1, like)
- cad (carbamoyl-phosphate synthetase 2, aspartate transcarbamylase, and dihydroorotase)
- sox19a (SRY-box transcription factor 19a)
- selenoh (selenoprotein H)
- sox19b (SRY-box transcription factor 19b)
- dvl2 (dishevelled segment polarity protein 2)
- avd (avidin)
- top2a (DNA topoisomerase II alpha)
- fgfr1a (fibroblast growth factor receptor 1a)
- mylipa (myosin regulatory light chain interacting protein a)
- ttk (ttk protein kinase)
- lmo7b (LIM domain 7b)
- buc (bucky ball)
- ctcf (CCCTC-binding factor (zinc finger protein))
- micall2b (mical-like 2b)
- pcna (proliferating cell nuclear antigen)
- elavl2 (ELAV like RNA binding protein 2)
- ccnb2 (cyclin B2)
- prim1 (DNA primase subunit 1)
- racgap1 (Rac GTPase activating protein 1)
- sox3 (SRY-box transcription factor 3)
- ccnb1 (cyclin B1)
- chd7 (chromodomain helicase DNA binding protein 7)
- vangl2 (VANGL planar cell polarity protein 2)
- hells (helicase, lymphoid specific)
- gdf9 (growth differentiation factor 9)
- aspm (assembly factor for spindle microtubules)
- caprin2 (caprin family member 2)
- anln (anillin, actin binding protein)
- mid1ip1l (MID1 interacting protein 1, like)
- mthfd1b (methylenetetrahydrofolate dehydrogenase (NADP+ dependent) 1b)
- epcam (epithelial cell adhesion molecule)
- ctsba (cathepsin Ba)
- ccnd1 (cyclin D1)
- ahctf1 (AT-hook containing transcription factor 1)
- bmp15 (bone morphogenetic protein 15)
- dnmt1 (DNA methyltransferase 1)
- pard6gb (par-6 family cell polarity regulator gamma b)
- cnot8 (CCR4-NOT transcription complex, subunit 8)
- nolc1 (nucleolar and coiled-body phosphoprotein 1)
- micall2a (mical-like 2a)
- panx1a (pannexin 1a)
- unga (uracil DNA glycosylase a)
- ccne1 (cyclin E1)
- prmt6 (protein arginine methyltransferase 6)
- sass6 (SAS-6 centriolar assembly protein)
- ncaph (non-SMC condensin I complex, subunit H)
- jmjd6 (jumonji domain containing 6, arginine demethylase and lysine hydroxylase)
- tor1 (torsin family 1)
- cyp11a1.1 (cytochrome P450 family 11 subfamily A member 1, tandem duplicate 1)
- slc16a3b (solute carrier family 16 member 3b)
- gdf3 (growth differentiation factor 3)
- ssrp1a (structure specific recognition protein 1a)
- lbr (lamin B receptor)
- nanog (nanog homeobox)
- cdc25b (cell division cycle 25B)

Gene list: mitotic cell cycle checkpoint (GO:0007093)
